# GOBP_CELLULAR_RESPONSE_TO_ABIOTIC_STIMULUS

Organism: Mus musculus
Source: MSigDB 2026.2.Mm, GO biological process

cellular response to abiotic stimulus

Members (409):
Actb, Actr5, Adss2, Aipl1, Akr1b1, Akt1, Akt2, Ang, Ankrd1, Aqp1, Aqp2, Aqp5, Arhgdia, Arr3, Ascl1, Asic1, Asic2, Atm, Atp1a1, Atp1a2, Atr, Aurkb, Avpr1a, Babam2, Bad,
Bag3, Bak1, Bard1, Bax, Bbc3, Bcl10, Bcl2l1, Bdkrb2, Blm, Bmf, Bmp6, Bnip3, Brca1, Brca2, Brcc3, Brcc3dc, Cab39, Calr, Capn3, Casp1, Casp2, Casp3, Casp8, Casp9, Cav1,
Ccnd2, Cd40, Cdkn1a, Cdkn2a, Cers1, Chek1, Chek2, Chp1, Clcn2, Cln3, Clock, Cnn2, Col1a1, Cops9, Cradd, Crb1, Crebbp, Crip1, Cryab, Ctnnb1, Cul4a, Cul4b, Cyba, Dag1, Ddb1,
Ddb2, Ddias, Ddx3x, Dhx36, Dsg1a, Dsg1b, Dsg1c, Dysf, E2f4, Ect2, Ednra, Eef1d, Efhd1, Egr1, Ei24, Eif2ak4, Eif2s1, Elk1, Ep300, Epo, Ercc1, Ercc4, Errfi1, F11r, Fadd,
Fbp1, Fbxo4, Fbxw7, Fgf2, Fignl1, Fxyd2, Gadd45a, Gata3, Gclc, Gh, Gja1, Gm45837, Gna11, Gnaq, Gnas, Gnat1, Gnat2, Gnb3, Gnb5, Got1, Gpld1, Gpr4, Gpr52, Gpr65, Gpr68,
Gpr88, Grb2, Grk1, Grm1, Gsk3b, Gtf2h5, Gucy2e, H2ac25, H2ax, Habp4, Hras, Hsf1, Hsp90aa1, Hus1, Hvcn1, Hyal1, Hyal2, Hyal3, Icmt, Ifi207, Il1b, Ino80, Insrr, Ints7, Irf1,
Itga2, Itgb3, Itgb6, Kcne1, Kcnj2, Kcnk1, Kcnk18, Kcnk3, Kcnk4, Kcnk9, Kdm1a, Kdm4d, Lcn2, Letm1, Lig4, Lrrc8c, Lrrc8d, Lrrc8e, Ltbr, Mag, Map2k3, Map2k4, Map2k6, Map2k7, Map3k14,
Map3k20, Mapk11, Mapk13, Mapk14, Mapk3, Mapk9, Mc1r, Mcoln1, Mdm2, Mettl3, Mfap4, Micu1, Mir100, Mir101b, Mir1192, Mir125b-1, Mir137, Mir143, Mir148b, Mir154, Mir1895, Mir194-2, Mir204, Mir208a, Mir214,
Mir26a-1, Mir26a-2, Mir29b-1, Mir29b-2, Mir29c, Mir300, Mir301, Mir3092, Mir30b, Mir3473c, Mir376a, Mir379, Mir410, Mir434, Mir451a, Mir495, Mir511, Mir5128, Mir5621, Mir652, Mir665, Mir691, Mir695, Mir760, Mir7b,
Mir9-1, Mir9-2, Mir9-3, Mir92-2, Mir99a, Mkx, Mlst8, Mme, Mmp1b, Mmp2, Mmp3, Mmp9, Mtch2, Mtor, Myd88, Mylk, Myo6, N4bp1, Nedd4, Net1, Neurod2, Nfatc4, Nfkb1, Ninj1, Nipbl,
Nlk, Nlrp1a, Nlrp1b, Nlrp3, Noc2l, Nos1, Nos3, Npm1, Nppa, Nscme3l, Nsmce3, Nsmf, Nucks1, Opn1mw, Opn1sw, Opn3, Opn4, Opn5, Oxsr1, Palm, Parp1, Pax2, Pbk, Pck1, Pcmt1,
Pcna, Pcp2, Pde6c, Pecam1, Pierce1, Piezo1, Piezo2, Pik3ca, Pik3r1, Pkd1l3, Pkd2, Pkd2l1, Plec, Pold1, Pold3, Polh, Poli, Polk, Ppid, Prap1, Prkcd, Pten, Ptger4, Ptgs2, Ptpn11,
Ptprk, Pycard, Rab11b, Rab11fip5, Rac1, Rad1, Rad51, Rad51ap1, Rad9a, Rad9b, Rbl2, Rbx1, Rcsd1, Relb, Rest, Rgr, Rgs9, Rhbdd1, Rhno1, Rho, Rhob, Ripor2, Rnf168, Rnf4, Rp1,
Rpe65, Rpgr, Rpl26, Rptor, Rrh, Ruvbl2, Scn2a, Scn7a, Scnn1a, Scnn1b, Scnn1g, Scx, Sde2, Serpinb6a, Serpinb6b, Serpinb6c, Serpinb6d, Serpinb6e, Sfrp1, Sfrp2, Sipa1, Sirt1, Slc12a1, Slc12a6, Slc24a2,
Slc24a4, Slc25a23, Slc2a1, Slc2a4, Slc38a2, Slc4a11, Slc9a1, Smpd1, Snai2, Sox9, Spidr, Stk11, Stk39, Swi5, Tank, Tek, Tgfb1, Tifab, Timp1, Tlk2, Tlr3, Tlr4, Tlr7, Tlr8, Tmem109,
Tmem150c, Tmem161a, Tmem87a, Tnf, Tnfrsf1a, Tnfsf14, Tnks1bp1, Trex1, Triap1, Trp53, Trp53inp1, Trpm1, Trpv1, Trpv3, Trpv4, Tspo, Tspyl5, Usp15, Usp28, Vps13a, Wnk1, Wnk3, Wnt11, Wrn, Xpa,
Xpc, Xrcc5, Xrcc6, Yap1, Ybx3, Yy1, Zbtb1, Zfp36l1, Zmpste24

Exact source: GO:0071214
